Organism: Caenorhabditis elegans
Source: WormEnrichr library GO Biological Process AutoRIF
Set type: genes linked to the term through PubMed papers that mention both

Genes (81):
- lit-1 (Serine/threonine kinase NLK)
- lin-14 (Protein lin-14)
- unc-3 (Transcription factor unc-3)
- vig-1 (Hyaluronan/mRNA-binding protein domain-containing protein)
- dcs-1 (5'-(N(7)-methyl 5'-triphosphoguanosine)-;m7GpppX diphosphatase)
- gld-1 (Female germline-specific tumor suppressor gld-1)
- atf-6 (Transcription factor atf-6 homolog)
- rde-4 (DRBM domain-containing protein)
- flh-1 (FLYWCH transcription factor 1)
- grh-1 (GRHL1/CP2 C-terminal domain-containing protein;Grainyhead-like protein 1 homolog;Grh/CP2 DB domain-containing protein)
- dcr-1 (Death-promoting deoxyribonuclease)
- kgb-1 (GLH-binding kinase 1)
- unc-40 (Netrin receptor unc-40)
- C25G6.3 (AMP-dependent synthetase/ligase domain-containing protein)
- fust-1 (RNA-binding protein FUS)
- drh-3 (Helicase ATP-binding domain-containing protein)
- nob-1 (Homeobox protein nob-1)
- nrde-1 (Dynein regulatory complex subunit 7;SWIM-type domain-containing protein)
- fmo-2 (Flavin-containing monooxygenase)
- lin-46 (MoeA N-terminal and linker domain-containing protein)
- F15E6.3 (Glycine-rich cell wall structural protein)
- rde-1 (Piwi domain-containing protein)
- lin-39 (Homeobox protein lin-39)
- ncbp-1 (Nuclear cap-binding protein subunit 1)
- rrf-1 (RNA-directed RNA polymerase)
- adbp-1 (Adr-2-binding protein 1)
- slt-1 (Slit homolog 1 protein)
- ncbp-2 (Nuclear cap-binding protein subunit 2)
- unc-34 (VASP tetramerization domain-containing protein;VASP_tetra domain-containing protein;WH1 domain-containing protein)
- hal-3 (uncharacterized protein)
- cdk-1 (Cyclin-dependent kinase 1)
- nhl-2 (B box-type domain-containing protein)
- cye-1 (G1/S-specific cyclin-E)
- pab-1 (Polyadenylate-binding protein)
- flh-3 (FLYWCH transcription factor 3)
- lin-41 (Protein lin-41)
- wrm-1 (Armadillo repeat-containing protein wrm-1)
- apl-1 (Amyloid-beta-like protein)
- ain-1 (ALG-1 INteracting protein)
- disl-2 (DIS3-like exonuclease 2)
- mom-4 (Mitogen-activated protein kinase kinase kinase mom-4)
- gst-35 (glutathione transferase)
- xrn-1 (5'-3' exoribonuclease 1)
- madd-2 (E3 ubiquitin-protein ligase TRIM9)
- lin-28 (Protein lin-28)
- nrde-2 (Nuclear exosome regulator NRDE2)
- tsn-1 (Staphylococcal nuclease domain-containing protein 1)
- lin-35 (Retinoblastoma-like protein homolog lin-35)
- pash-1 (DRBM domain-containing protein)
- lin-42 (PAS domain-containing protein;Period protein homolog lin-42)
- ego-1 (RNA-directed RNA polymerase)
- rde-2 (CABIT domain-containing protein;SH2 domain-containing protein)
- xrn-2 (5'-3' exoribonuclease 2 homolog)
- flh-2 (FLYWCH transcription factor 2)
- ced-10 (Ras-related protein ced-10)
- mrpl-36 (Ribosomal protein)
- alg-2 (Protein argonaute-1)
- sqst-1 (ZZ-type domain-containing protein)
- henn-1 (Small RNA 2'-O-methyltransferase)
- rrf-3 (RNA-directed RNA polymerase)
- adr-2 (Double-stranded RNA-specific adenosine deaminase adr-2)
- ced-3 (Cell death protein 3 subunit p17)
- sdn-1 (Syndecan;putative syndecan)
- kin-20 (Casein kinase I isoform delta)
- nrde-4 (ANK_REP_REGION domain-containing protein)
- unc-6 (Netrin unc-6)
- hlh-14 (Helix-loop-helix protein 14)
- nrde-3 (Nuclear RNAi defective-3 protein)
- ain-2 (ALG-1)
- sfa-1 (Branchpoint-bridging protein)
- cgh-1 (ATP-dependent RNA helicase cgh-1)
- hbl-1 (C2H2-type domain-containing protein;Hunchback-like protein)
- rde-3 (PAP-associated domain-containing protein)
- bli-1 (Cuticle collagen bli-1)
- let-711 (CCR4-NOT transcription complex subunit let-711)
- lin-12 (lin-12/Notch intracellular domain)
- teg-1 (GYF domain-containing protein)
- vps-52 (Vacuolar protein sorting-associated protein 52 homolog)
- glh-1 (ATP-dependent RNA helicase glh-1)
- eri-1 (3'-5' exonuclease eri-1)
- alg-1 (Protein argonaute-1)

Gene set: gene silencing by miRNA (GO:0035195)
